Leri-Weill dyschondrosteosis  ORPHA:240
Homo sapiens, Enrichr library Orphanet Augmented 2021

Set type: genes associated with a disease
Resource: http://www.orphadata.org/

Genes (101):
FBXO48 CCNB3P1 NIFKP4 ASB18 EIF3EP2 OR7E94P YWHAQP5 LPAR4 ZNF556 CRX AC009967 C4orf36 GRAMD4P3 AC156455 PRRG3 ZNF26 ELOCP33 MTHFD2P1 ZNF716 SLC60A2P1 LRRC69 SAG ATP5MGL VENTXP4 PRR23C
LRRC74B LYPD4 MARCKSL1P2 ZNF665 NOTO KLLN GYG2P1 ZNF557 ZNF383 KIN PGBD4 ADAM29 BNIP3P37 PPIAL4G MTCO1P25 RPSAP48 CYP4F8 NLRP8 SLC36A2 CYSLTR1 KLHL33 RBM22P2 PRR27 SLC19A4P ZIM3
HNRNPA1P54 AP003068 HMGB1P39 ATAD3C OR7D2 ZNF99 OLA1P2 ATP1A4 NPFFR1 ZBTB8B BNIP3P28 AC110926 TCF23 AC083899 PCDHB1 TMPRSS11BNL SLC9A4 PPP5D1P SINHCAFP3 SHOX TRIM72 CTRC LINC03042 AC006509 PLEKHA3
GDPGP1 MTND4P30 BEND2 CFAP97D1 MRPS17P1 SLC35E3 AL049794 KIR3DX1 BTBD7P1 PLA2G2C REXO1L1P MS4A10 RPLP0P2 AC016712 RHD CEACAM22P FGF23 KCNA7 HYPK GSTT4 CIBAR1P2 MAS1 KCNG4 CA5A TMEM78
AC073065
